Organism: Escherichia coli K-12
Source: Gene Ontology annotations
Aspect: molecular function
Evidence codes: IEA electronic annotation

Genes annotated directly (1):
- rutG (pyrimidine:H(+) symporter): enables, IEA

GO term: pyrimidine nucleotide transmembrane transporter activity
Enables the transfer of a pyrimidine nucleotide, any compound consisting of a pyrimidine nucleoside esterified with (ortho)phosphate, from one side of a membrane to the other.
Identifier: GO:0015218
Parent terms: is a nucleotide transmembrane transporter activity
